Organism: Sus scrofa
Source: Gene Ontology annotations
Aspect: molecular function
Evidence codes: IBA biological aspect of ancestor

Genes annotated directly (3):
- A0A287A4G3: enables, IBA
- NRXN1 (neurexin 1): enables, IBA
- NRXN3 (neurexin 3): enables, IBA

GO term: neuroligin family protein binding
Binding to a member of the neuroligin protein family, neuronal cell surface proteins that mediate synapse formation.
Identifier: GO:0097109
Parent terms: is a signaling receptor binding
